Organism: Homo sapiens
Source: Harmonizome dataset Pathway Commons Protein-Protein Interactions
Set type: interacting protein
Association: protein-protein associations from low-throughput or high-throughput protein-protein interaction data
Measurement: association by data aggregation

Genes (519):
AARS2, AASS, ABCA1, ABCA9, ABCB1, ABCB7, ABRA, ACACA, ACACB, ACAD9, ACADVL, ACOT9, ACTC1, ADAMTS20, ADNP, AFG3L2, AGK, AGPAT1, AHNAK, AHNAK2, AIFM1, AIFM2, AJAP1, ALDH18A1, ALDH1B1,
ALDH1L2, ALDH2, ALPK3, ANLN, AP2M1, AP4B1, ARFGAP1, ARG1, ARID4B, ARID5B, ATAD3A, ATAD3B, ATM, ATP5F1A, ATP5F1B, ATP5F1C, ATP5MG, ATP5PB, ATP5PD, ATP5PO, ATP6V1D, BAHCC1, BICRA, BPTF, BRD10,
BRWD1, BUB1, C1QBP, C4A, CACNA1G, CALCOCO2, CALD1, CAVIN3, CBFB, CCM2L, CDC26, CDC42EP1, CDK5RAP2, CDV3, CENPV, CEP170, CEP55, CFAP91, CFL1, CHAF1B, CHCHD1, CKAP4, CLEC11A, CLPX, CLSTN1,
CNOT11, CNOT4, CNTN5, COQ8A, COX4I1, CPSF2, CPT2, CROCC, CSF1, CSMD2, CTBP1, CTR9, CYBA, CYP2U1, DACT1, DAP3, DBT, DDX24, DDX28, DDX47, DDX51, DENND3, DENND6B, DHX30, DHX58,
DIP2B, DIRAS2, DLD, DNAH8, DNAJA3, DNAJB12, DPM1, DUSP15, DYNC1LI1, DYNLRB1, ECH1, ECI1, EHHADH, ELFN1, EP400, EPC1, ERAL1, ERBIN, ERLIN2, ERP44, ETFA, ETV3, ETV6, EXOSC1, FAF2,
FAM117B, FANCM, FARS2, FASTKD2, FERMT3, FLAD1, FLNA, FN1, FOSL2, FOXC2, FRMD6, FRMPD4, FZD10, FZR1, GABRR1, GADD45GIP1, GEMIN5, GFPT1, GLDC, GLUD1, GPR158, GRPEL1, GRSF1, GSK3B, GTF3C4,
GTPBP10, H1-1, H2AC4, H2AZ1, H2BC14, H3-3A, HADHA, HADHB, HARS2, HCFC2, HDHD5, HIRA, HK1, HNRNPC, HNRNPDL, HOXA10, HOXB5, HSD17B10, HSD17B4, HSPA1B, HSPA9, HSPB1, HSPD1, IGF2BP2, IL16,
IL1B, IMMT, INSM1, ISCA1, ITGAL, JUN, KALRN, KANK2, KARS1, KCNG3, KIAA0319, KIF12, KIF20B, KLF10, KMT2A, LBX2, LCN12, LETM1, LGALS1, LGALS7B, LIMS1, LONP1, LOX, LRP1B, LRPPRC,
LUZP1, MAGEB10, MAGI1, MALSU1, MAP1A, MAP3K1, MAP3K5, MAP3K7, MAP7D1, MAST4, MATN4, MAX, MCAT, MCCC2, MCF2L2, MCM4, MCTP2, MCU, ME2, MED12L, METTL17, MFHAS1, MIB1, MIDEAS, MMAB,
MMUT, MOV10, MRGBP, MRM1, MRM3, MRPL1, MRPL10, MRPL11, MRPL12, MRPL13, MRPL14, MRPL15, MRPL16, MRPL17, MRPL18, MRPL19, MRPL2, MRPL20, MRPL21, MRPL22, MRPL24, MRPL27, MRPL28, MRPL3, MRPL32,
MRPL37, MRPL39, MRPL4, MRPL40, MRPL41, MRPL43, MRPL44, MRPL46, MRPL47, MRPL48, MRPL49, MRPL50, MRPL51, MRPL54, MRPL55, MRPL58, MRPL9, MRPS10, MRPS11, MRPS14, MRPS15, MRPS16, MRPS17, MRPS18A, MRPS18B,
MRPS2, MRPS21, MRPS22, MRPS23, MRPS24, MRPS25, MRPS26, MRPS27, MRPS28, MRPS30, MRPS31, MRPS34, MRPS35, MRPS5, MRPS6, MRPS7, MRPS9, MRRF, MRTFA, MTG1, MTIF2, MTPAP, MTRES1, MTRF1, MUC3A,
MUC5AC, MYC, MYO18A, MYO1D, NAIP, NAV3, NCOR1, NCOR2, NDUFA13, NDUFA9, NDUFAF3, NDUFS1, NDUFS2, NDUFS3, NDUFS8, NDUFV1, NFIL3, NGRN, NIPSNAP1, NME4, NOA1, NOMO2, NPC1L1, NPR1, NPTX2,
NRDC, NSUN4, NUP98, OAT, OBSCN, OPHN1, OTUD4, OXA1L, PADI2, PALD1, PARS2, PCBP2, PCCB, PDHA2, PDK3, PDLIM4, PDS5B, PFDN2, PGAM5, PGD, PHB1, PHB2, PHF20, PHF6, PITX2,
PKM, PLA2G4A, PLEKHH1, PLOD2, PML, PMPCA, PMPCB, PNPT1, POLDIP2, POLG, POLR3A, POLRMT, POP4, PPA2, PPIP5K2, PPP2R3B, PRDX4, PRDX5, PREX2, PRG4, PRKAR1B, PRORP, PRR11, PRRC2A, PSMA3,
PSMC1, PSMD2, PTBP1, PTCD1, PTCD3, PUS1, PUSL1, PYCR2, QPCTL, RAB11FIP5, RAD50, RAG1, RALGAPA1, RARS2, RBFA, RBFOX2, RBM10, RBM39, RCC1L, RFX7, RIMS2, RPL26L1, RPP30, RPRD2, RPS16,
RPS2, RPS21, RPS27L, RPUSD3, RPUSD4, RRM1, RRP1B, RUNX1, RUNX2, SACS, SAMD9L, SARS2, SBNO2, SDF4, SDHA, SEC11C, SERPINH1, SETX, SFXN1, SGO2, SH3RF1, SHANK2, SHE, SHMT2, SIPA1L3,
SLC25A1, SLC25A10, SLC25A11, SLC25A12, SLC25A13, SLC25A18, SLC25A3, SLC25A4, SLC25A5, SLC25A6, SLIRP, SMARCA5, SMC6, SMTN, SMYD4, SNRPD2, SNRPF, SNX19, SPATA31H1, SQOR, SSBP1, ST6GALNAC6, STOML2, SUCLA2, SUCLG1,
SUCLG2, SUPV3L1, SYNE1, TAF2, TARS2, TBL2, TDG, TEFM, TENM2, TEX2, TFAM, TFB1M, THNSL1, TIMM21, TMEM131L, TMLHE, TMPRSS11A, TNFRSF18, TNPO1, TNR, TNS2, TOP1, TPH1, TPP1, TRABD2A,
TRAK1, TRAP1, TRMT10C, TRPM1, TRRAP, TRUB2, TUBA4A, TUBB3, TUBB6, TUFM, TWNK, TXN, UBA1, UBA52, UBC, UBTF, UQCRC1, UQCRC2, UQCRFS1, USP10, USP36, USP48, VARS2, VDAC1, VDAC3,
WDFY3, WIPF1, XKRX, XYLT1, YAF2, YARS2, YME1L1, ZBTB18, ZBTB40, ZC3H18, ZC3H7B, ZFHX3, ZNF106, ZNF354B, ZNF541, ZNF586, ZNF703, ZNF740, ZZEF1

Gene set: FASTKD1
FAST kinase domains 1.  (NCBI Entrez Gene Database, 79675)
Link: http://www.ncbi.nlm.nih.gov/gene/79675
